Tetratricopeptide TPR1
Homo sapiens, Harmonizome dataset InterPro Predicted Protein Domain Annotations

Link: https://www.ebi.ac.uk/interpro/entry/IPR001440
Set type: protein domain
Association: protein-protein domain associations by sequence similarity to domain signatures
Measurement: association by computational motif search

Genes (66):
- CDC16 (cell division cycle 16)
- CDC23 (cell division cycle 23)
- CDC27 (cell division cycle 27)
- CNOT10 (CCR4-NOT transcription complex subunit 10)
- CTR9 (CTR9 component of Paf1/RNA polymerase II complex)
- DNAAF4 (dynein axonemal assembly factor 4)
- DNAJC3 (DnaJ heat shock protein family (Hsp40) member C3)
- DNAJC7 (DnaJ heat shock protein family (Hsp40) member C7)
- EMC2 (ER membrane protein complex subunit 2)
- FANCG (FA complementation group G)
- FKBP4 (FKBP prolyl isomerase 4)
- FKBP5 (FKBP prolyl isomerase 5)
- FKBP8 (FKBP prolyl isomerase 8)
- FKBPL (FKBP prolyl isomerase like)
- GPSM1 (G protein signaling modulator 1)
- GPSM2 (G protein signaling modulator 2)
- GTF3C3 (general transcription factor IIIC subunit 3)
- IFIT1 (interferon induced protein with tetratricopeptide repeats 1)
- IFIT1B (interferon induced protein with tetratricopeptide repeats 1B)
- IFIT3 (interferon induced protein with tetratricopeptide repeats 3)
- IFIT5 (interferon induced protein with tetratricopeptide repeats 5)
- IFT88 (intraflagellar transport 88)
- KDM6A (lysine demethylase 6A)
- KLC1 (kinesin light chain 1)
- KLC3 (kinesin light chain 3)
- NASP (nuclear autoantigenic sperm protein)
- NCF2 (neutrophil cytosolic factor 2)
- OGT (O-linked N-acetylglucosamine (GlcNAc) transferase)
- PEX5 (peroxisomal biogenesis factor 5)
- PEX5L (peroxisomal biogenesis factor 5 like)
- PPP5C (protein phosphatase 5 catalytic subunit)
- RANBP2 (RAN binding protein 2)
- RAPSN (receptor associated protein of the synapse)
- RGPD1 (RANBP2 like and GRIP domain containing 1)
- RGPD2 (RANBP2 like and GRIP domain containing 2)
- RGPD3 (RANBP2 like and GRIP domain containing 3)
- RGPD4 (RANBP2 like and GRIP domain containing 4)
- RGPD6 (RANBP2 like and GRIP domain containing 6)
- RGPD8 (RANBP2 like and GRIP domain containing 8)
- RPAP3 (RNA polymerase II associated protein 3)
- SGTA (small glutamine rich tetratricopeptide repeat co-chaperone alpha)
- SGTB (small glutamine rich tetratricopeptide repeat co-chaperone beta)
- SH3TC2 (SH3 domain and tetratricopeptide repeats 2)
- SKIC3 (SKI3 subunit of superkiller complex)
- SPAG1 (sperm associated antigen 1)
- SRP72 (signal recognition particle 72)
- ST13 (ST13 Hsp70 interacting protein)
- STIP1 (stress induced phosphoprotein 1)
- STUB1 (STIP1 homology and U-box containing protein 1)
- TMTC1 (transmembrane O-mannosyltransferase targeting cadherins 1)
- TOMM34 (translocase of outer mitochondrial membrane 34)
- TOMM70 (translocase of outer mitochondrial membrane 70)
- TRAPPC12 (trafficking protein particle complex subunit 12)
- TTC1 (tetratricopeptide repeat domain 1)
- TTC17 (tetratricopeptide repeat domain 17)
- TTC21B (tetratricopeptide repeat domain 21B)
- TTC24 (tetratricopeptide repeat domain 24)
- TTC27 (tetratricopeptide repeat domain 27)
- TTC28 (tetratricopeptide repeat domain 28)
- TTC3 (tetratricopeptide repeat domain 3)
- TTC34 (tetratricopeptide repeat domain 34)
- TTC7A (tetratricopeptide repeat domain 7A)
- TTC8 (tetratricopeptide repeat domain 8)
- TTC9 (tetratricopeptide repeat domain 9)
- UNC45B (unc-45 myosin chaperone B)
- UTY (ubiquitously transcribed tetratricopeptide repeat containing, Y-linked)
